Organism: Homo sapiens
Source: miEAA, miRTarBase mature

microRNAs (5):
hsa-miR-186-3p hsa-miR-21-5p hsa-miR-330-3p hsa-miR-548b-3p hsa-miR-548p

microRNA set: FBXL17
